Gene list: Isolated Deficiency Of Pituitary Hormone
Species: Homo sapiens
Database: Harmonizome dataset DisGeNET Gene-Disease Associations
Link: https://www.disgenet.org/browser/0/1/0/C2874188
Set type: disease
Association: gene-disease associations curated from genetic association studies
Measurement: genetic association by data aggregation from genome-wide association and other genetic association studies

Genes (8):
- CSHL1 (chorionic somatomammotropin hormone like 1)
- GHRH (growth hormone releasing hormone)
- GNRH1 (gonadotropin releasing hormone 1)
- GNRHR (gonadotropin releasing hormone receptor)
- KISS1 (KiSS-1 metastasis suppressor)
- KISS1R (KISS1 receptor)
- NR5A1 (nuclear receptor subfamily 5 group A member 1)
- TACR3 (tachykinin receptor 3)
